Organism: Homo sapiens
Source: Enrichr library HuBMAP ASCTplusB augmented 2022
Set type: marker genes of a cell type
Resource: https://hubmapconsortium.github.io/ccf-asct-reporter/

Genes (103):
- TAFA2 (TAFA chemokine like family member 2)
- FAM171B (family with sequence similarity 171 member B)
- LRRTM4 (leucine rich repeat transmembrane neuronal 4)
- BEND4 (BEN domain containing 4)
- SLC35F1 (solute carrier family 35 member F1)
- VWC2L (von Willebrand factor C domain containing 2 like)
- ST6GALNAC5 (ST6 N-acetylgalactosaminide alpha-2,6-sialyltransferase 5)
- SYT5 (synaptotagmin 5)
- SOX5 (SRY-box transcription factor 5)
- DCC (DCC netrin 1 receptor)
- LUZP2 (leucine zipper protein 2)
- MC4R (melanocortin 4 receptor)
- B3GAT2 (beta-1,3-glucuronyltransferase 2)
- PGM2L1 (phosphoglucomutase 2 like 1)
- LMO3 (LIM domain only 3)
- SLC17A8 (solute carrier family 17 member 8)
- SLC30A10 (solute carrier family 30 member 10)
- AKAP6 (A-kinase anchoring protein 6)
- DGKB (diacylglycerol kinase beta)
- C2orf80 (chromosome 2 open reading frame 80)
- NCALD (neurocalcin delta)
- SVOP (SV2 related protein)
- DCX (doublecortin)
- GLRA3 (glycine receptor alpha 3)
- GJD2 (gap junction protein delta 2)
- NDST4 (N-deacetylase and N-sulfotransferase 4)
- HCRTR2 (hypocretin receptor 2)
- NKAIN3 (sodium/potassium transporting ATPase interacting 3)
- REEP1 (receptor accessory protein 1)
- GRIN3A (glutamate ionotropic receptor NMDA type subunit 3A)
- DACH2 (dachshund family transcription factor 2)
- DPP10 (dipeptidyl peptidase like 10)
- CTNNA2 (catenin alpha 2)
- SYT16 (synaptotagmin 16)
- CNTN5 (contactin 5)
- NELL1 (neural EGFL like 1)
- DRC1 (dynein regulatory complex subunit 1)
- NRG3 (neuregulin 3)
- SERTM1 (serine rich and transmembrane domain containing 1)
- DDX25 (DEAD-box helicase 25)
- GNAL (G protein subunit alpha L)
- SIAH3 (siah E3 ubiquitin protein ligase family member 3)
- CSRNP3 (cysteine and serine rich nuclear protein 3)
- EPHA3 (EPH receptor A3)
- LIX1 (limb and CNS expressed 1)
- KCNH5 (potassium voltage-gated channel subfamily H member 5)
- SCN3B (sodium voltage-gated channel beta subunit 3)
- SORCS1 (sortilin related VPS10 domain containing receptor 1)
- PCDH8 (protocadherin 8)
- TAFA1 (TAFA chemokine like family member 1)
- DCLK1 (doublecortin like kinase 1)
- RUFY3 (RUN and FYVE domain containing 3)
- SLIT1 (slit guidance ligand 1)
- NPY5R (neuropeptide Y receptor Y5)
- THSD7B (thrombospondin type 1 domain containing 7B)
- CELF5 (CUGBP Elav-like family member 5)
- KLHL14 (kelch like family member 14)
- LLNLF-187D8.1
- CFAP52 (cilia and flagella associated protein 52)
- TMEM150C (transmembrane protein 150C)
- GPM6A (glycoprotein M6A)
- BCL11B (BCL11 transcription factor B)
- FGF12 (fibroblast growth factor 12)
- PAK3 (p21 (RAC1) activated kinase 3)
- WNT7A (Wnt family member 7A)
- CFAP90 (cilia and flagella associated protein 90)
- PDZRN4 (PDZ domain containing ring finger 4)
- ILDR2 (immunoglobulin like domain containing receptor 2)
- PACRG (parkin coregulated)
- PCDH11X (protocadherin 11 X-linked)
- ATCAY (ATCAY kinesin light chain interacting caytaxin)
- GRIN2B (glutamate ionotropic receptor NMDA type subunit 2B)
- GRIP1 (glutamate receptor interacting protein 1)
- SNTG1 (syntrophin gamma 1)
- CRB1 (crumbs cell polarity complex component 1)
- GABRG3 (gamma-aminobutyric acid type A receptor subunit gamma3)
- TENM4 (teneurin transmembrane protein 4)
- MYO16 (myosin XVI)
- TEX26 (testis expressed 26)
- CREG2 (cellular repressor of E1A stimulated genes 2)
- KCNMB2 (potassium calcium-activated channel subfamily M regulatory beta subunit 2)
- KCNA4 (potassium voltage-gated channel subfamily A member 4)
- TMEM169 (transmembrane protein 169)
- GNG2 (G protein subunit gamma 2)
- TMEM232 (transmembrane protein 232)
- CABCOCO1 (ciliary associated calcium binding coiled-coil 1)
- EGFEM1P (EGF like and EMI domain containing 1, pseudogene)
- ST6GAL2 (ST6 beta-galactoside alpha-2,6-sialyltransferase 2)
- CDH8 (cadherin 8)
- ADCY2 (adenylate cyclase 2)
- GRM7 (glutamate metabotropic receptor 7)
- DNAI7 (dynein axonemal intermediate chain 7)
- ROBO2 (roundabout guidance receptor 2)
- ASXL3 (ASXL transcriptional regulator 3)
- EFR3B (EFR3 homolog B)
- SCN7A (sodium voltage-gated channel alpha subunit 7)
- SLC44A5 (solute carrier family 44 member 5)
- LRRC4C (leucine rich repeat containing 4C)
- WDR17 (WD repeat domain 17)
- XKR4 (XK related 4)
- RIMKLA (ribosomal modification protein rimK like family member A)
- EPHA10 (EPH receptor A10)
- TMEM196 (transmembrane protein 196)

Gene set: Inh L5-6 SST KLHL1 - Brain
